Organism: Homo sapiens
Source: miEAA, NPInter mature

microRNAs (11):
hsa-miR-129-5p, hsa-miR-370-3p, hsa-miR-424-5p, hsa-miR-129-2-3p, hsa-miR-15b-5p, hsa-miR-195-3p, hsa-miR-135b-5p, hsa-miR-154-3p, hsa-miR-497-3p, hsa-miR-16-1-3p, hsa-miR-487a-3p

microRNA set: ZMIZ1-AS1
